GO term: complement component C1q complex binding
Species: Gallus gallus
Database: Gene Ontology annotations
Description: Binding to a C1q complex, a component of the classical complement cascade.
Identifier: GO:0001849
Parent terms: is a opsonin binding; is a complement binding; is a protein-containing complex binding
Aspect: molecular function
Evidence codes: IBA biological aspect of ancestor; IEA electronic annotation

Genes annotated directly (3):
- CRPL1 (C-reactive protein like 1): enables, IBA
- CRPL2 (C-reactive protein like 2): enables, IBA
- PTX3 (pentraxin 3): enables, IBA; IEA

Genes annotated directly: enables, IEA (4):
C1QBP, CALR, CD93, MEGF10
